Relations of Saccharomyces cerevisiae MAP2 in curated interaction databases, through Pathway Commons

MAP2 interacts with RFC3 (IntAct/BioGRID) [PMID 11805837]; SSA1 (IntAct) [PMID 19536198].